ZNF25 (zinc finger protein 25)
Homo sapiens, ChEA3 tissue library, endocrine glands

Content: genes co-expressed with the factor in samples of this tissue

Co-expressed genes (300):
ZNF34 OR7E128P ATP5MC2P3 TMEM31 AC018696.1 RS1 AL049758.2 REG4 SNRPCP9 RP4-730K3.3 TRIM60P14 TRIM15 RP1-39G22.4 DASS-312M4.10 SNRPCP10 DYNLL1P1 KCTD9P4 MPRIPP1 RCC2P8 CTC-518B2.8 GAPDHP45 RPL7L1P10 RP11-211A18.1 RP11-760D2.10 NDUFS5P5
RP1-232L24.2 RP11-1267H10.2 HNRNPCP9 TAC3 RP4-604A21.1 OR7E24 MTCO1P19 OR4C4P OR7C1 MYO1A ZNF491 RP11-718L23.1 RP4-675G8.3 RP11-757G14.3 RPSAP40 RP11-309P22.1 KHDC1P1 RP1-66C13.4 CH17-262O2.1 CFAP65 OR7D1P RP11-169K19.1 RP11-1082L8.1 MORF4L2P1 BLOC1S2P1
JRKL C8orf89 RP11-325E14.2 MOCS1 CYMP MTND2P24 RP1-182O16.2 HSPD1P16 AE000660.4 SATL1 MTND5P8 SPINT4 KNOP1P5 MRPL30P1 RP11-807H22.5 UFSP1 AC092580.1 RP11-1042B17.1 OR52P1 RPL19P11 SPRR2B CGB2 RP11-230C9.1 SLC9A8 RP11-546B8.3
RPL12P17 FAM133CP RP11-366M4.11 TMCC1 HAUS6P1 DBIL5P GAST TPMTP1 CDK2AP2P1 CNN2P6 AC243734.1 SLC25A6P2 LA16C-60G3.6 SESN1 MPPED1 EIF2S3B AC159540.14 RPL12P35 MRPL53P1 FBXL9P THAP12P9 RP11-147K6.2 COX5BP6 BCL6B RP11-586K12.13
AC005262.4 SLC25A5P8 SHISA3 REM1 AP000357.4 NOP56P1 SLC25A5P2 BTF3P12 RP11-574M7.1 CEACAM3 YY2 ZNF354A HBZP1 HS6ST1P1 STK24P1 RPL12P21 GDI2P1 HMGB1P31 CEMP1 TSHZ1 KATNBL1P6 AWAT2 FABP1 MTND4P10 TMEM81
RP11-454P7.3 MAGEC1 RP3-375P9.2 FAM90A1 RP4-614C10.3 FAR2P4 H2BP6 AC114812.5 PSORS1C2 SMYD5 HMGN1P18 TUBAP1 ARPP21 AKR1B10P2 MAGEB3 CH17-264B6.4 AIFM2 ZNF763 RP11-1084A12.1 ZNF565 MTND5P29 PPP1R8 CLYBL DHDH C14orf93
PLAAT5 DKKL1 SRP72P1 ZNF230 AHRR NUTF2P6 LYPLAL1 ZC2HC1A KRT8P20 NCCRP1 RP11-452G18.1 RPS2P2 TNPO1P3 KCTD15 KLK9 DUXA MTND2P38 RAB39B ALPG GGACT MCAT PARS2 PLAC8L1 PCDH19 GZMM
PLEKHG1 GAPDHP31 FAM120B PROK1 ZSCAN12P1 LTBP1 SLITRK3 RAMP1 BTD KCNA4 ING4 ANP32CP COG6 ITLN1 TCF12 AC145212.1 SLC1A7 AZI2 KIAA1586 MCCC2 HPS4 TMEM144 GLULP4 GPR37 OR7E117P
PNMA5 ZNF597 NUS1P1 USP47 SLC6A5 SUPT20H LIPT2 SP6 RASGEF1A FANCE FAM86HP RP11-763B22.7 ARL1 TMEM229B XYLT1 RP11-333A23.1 VPS26B HROB PAK5 ZNF663P EIF4EP2 ARHGEF3 GNRH2 CNRIP1 SRSF12
NR2C1 MTCH2 FRMD8 C1GALT1P2 NPL ANKAR AGTR2 RAB2A RTL4 KLK6 RP13-228J13.5 EMC2 TUB LMO2 MAP4K3 ARFIP2 UNK MEIS3P2 PLPP6 RNF113A AC006538.4 KALRN PYROXD2 SLC30A9 DARS2
IDE GOLGA8H KLHL18 FKBP6 RP11-571F15.2 FDPSP4 RPS17P13 PACSIN2 CNPY1 GATB RPL23AP38 RPL21P110 SPINK5 TRAPPC13 GPD1L BIVM-ERCC5 PAMR1 NEMP2 B4GALT7 ERI2 NRBP1 NPTX2 PLIN2 P2RY14 RP11-713C19.2
MPND MTND2P8 TMEM165 TIMCCP1 VPS45 UBE3B PLA2G5 STRADA MCCC1 SARS2 IL6STP1 SNRPCP2 DDIT3 RPS4XP1 DUSP8P5 SRSF10 C1orf87 ADAM33 ST7L SLC25A20 COPB2 ZFR CRACDL RPS5P7 CCDC33
